Organism: Danio rerio
Source: Gene Ontology annotations
Aspect: cellular component
Evidence codes: IBA biological aspect of ancestor; IEA electronic annotation

Genes annotated directly (2):
- dsn1 (DSN1 component of MIS12 kinetochore complex): part of, IEA
- pmf1 (polyamine modulated factor 1): part of, IEA; IBA

GO term: MIS12/MIND type complex
A multiprotein kinetochore subcomplex that binds to centromeric chromatin and forms part of the outer kinetochore. It helps to recruit outer kinetochore subunits that will bind to microtubules. In humans, it consists of MIS12, DSN1, NSL1 and PMF1.
Identifier: GO:0000444
Synonyms: MIND complex
Parent terms: is a outer kinetochore
